Organism: Homo sapiens
Source: Harmonizome dataset HMDB Metabolites of Enzymes
Set type: metabolite
Association: protein-metabolite associations by manual literature curation
Measurement: association by literature curation

Genes (34):
- CPT1A (carnitine palmitoyltransferase 1A)
- APOA1 (apolipoprotein A1)
- LIPF (lipase F, gastric type)
- LIPE (lipase E, hormone sensitive type)
- PLB1 (phospholipase B1)
- CEL (carboxyl ester lipase)
- DGAT1 (diacylglycerol O-acyltransferase 1)
- CPT2 (carnitine palmitoyltransferase 2)
- LIPC (lipase C, hepatic type)
- CPT1B (carnitine palmitoyltransferase 1B)
- LIPG (lipase G, endothelial type)
- DGAT2 (diacylglycerol O-acyltransferase 2)
- APOA5 (apolipoprotein A5)
- PNPLA3 (patatin like domain 3, 1-acylglycerol-3-phosphate O-acyltransferase)
- PNPLA4 (patatin like domain 4, phospholipase and triacylglycerol lipase)
- APOB (apolipoprotein B)
- PNLIPRP2 (pancreatic lipase related protein 2 (gene/pseudogene))
- P4HB (prolyl 4-hydroxylase subunit beta)
- MOGAT3 (monoacylglycerol O-acyltransferase 3)
- CES1 (carboxylesterase 1)
- MTTP (microsomal triglyceride transfer protein)
- MOGAT1 (monoacylglycerol O-acyltransferase 1)
- CETP (cholesteryl ester transfer protein)
- APOA4 (apolipoprotein A4)
- APOC3 (apolipoprotein C3)
- LIPA (lipase A, lysosomal acid type)
- PNLIP (pancreatic lipase)
- PNLIPRP1 (pancreatic lipase related protein 1)
- MOGAT2 (monoacylglycerol O-acyltransferase 2)
- APOE (apolipoprotein E)
- CD36 (CD36 molecule (CD36 blood group))
- LPL (lipoprotein lipase)
- MGLL (monoglyceride lipase)
- SLC27A1 (solute carrier family 27 member 1)

Set: TG(18:0/18:0/20:3n6)
Link: http://www.hmdb.ca/metabolites/HMDB44764
